Spondylitis
Homo sapiens, Enrichr library DisGeNET

Set type: genes associated with a disease
Resource: https://www.disgenet.org

Genes (9):
TNF HLA-C IL6 BW16 ACAN MICE DBA2 VCAN IL4
